Organism: Homo sapiens
Source: miEAA, NPInter mature

microRNAs (54):
- hsa-miR-1224-3p
- hsa-miR-1234-3p
- hsa-miR-1271-3p
- hsa-miR-1287-5p
- hsa-miR-136-3p
- hsa-miR-142-3p
- hsa-miR-146a-3p
- hsa-miR-16-1-3p
- hsa-miR-181b-3p
- hsa-miR-182-3p
- hsa-miR-186-3p
- hsa-miR-196b-3p
- hsa-miR-208a-3p
- hsa-miR-208b-3p
- hsa-miR-2116-3p
- hsa-miR-30a-3p
- hsa-miR-30b-3p
- hsa-miR-30c-1-3p
- hsa-miR-30d-3p
- hsa-miR-30e-3p
- hsa-miR-3118
- hsa-miR-3144-3p
- hsa-miR-3145-3p
- hsa-miR-320b
- hsa-miR-320c
- hsa-miR-320d
- hsa-miR-372-3p
- hsa-miR-373-3p
- hsa-miR-375-3p
- hsa-miR-409-5p
- hsa-miR-410-3p
- hsa-miR-4262
- hsa-miR-4287
- hsa-miR-433-3p
- hsa-miR-4429
- hsa-miR-4458
- hsa-miR-4500
- hsa-miR-4644
- hsa-miR-489-3p
- hsa-miR-495-3p
- hsa-miR-501-3p
- hsa-miR-532-3p
- hsa-miR-542-3p
- hsa-miR-548c-3p
- hsa-miR-5590-3p
- hsa-miR-567
- hsa-miR-5688
- hsa-miR-576-3p
- hsa-miR-603
- hsa-miR-623
- hsa-miR-641
- hsa-miR-6835-3p
- hsa-miR-758-3p
- hsa-miR-96-5p

microRNA set: RIOK3
